# Clinical Chorioamnionitis

Organism: Homo sapiens
Source: DisGeNET, all sources
Class: Disease or Syndrome

Score below 0.1, mostly text-mined (8):
STS, COX8A, CSF3, IL6, MMP8, PRPH2, TST, PYCARD

UMLS: C3831078
